Organism: Homo sapiens
Source: Harmonizome dataset Pathway Commons Protein-Protein Interactions
Set type: interacting protein
Association: protein-protein associations from low-throughput or high-throughput protein-protein interaction data
Measurement: association by data aggregation

Genes (70):
AFDN, ALDH18A1, AMOT, AMOTL1, ANAPC1, ANAPC5, CBX4, CD8A, CPVL, CUL7, CXADR, DCAF7, DNAJA3, E4F1, FBXL16, HOXA1, IGSF5, IP6K2, LATS2, LETM1, LIMD1, LNX1, LONP1, MAP2K5, MAPK9,
MDGA1, MOB1A, MPDZ, MSRB3, MYLIP, NUMB, OPTN, PALS1, PARD3, PATJ, PDZRN3, PDZRN4, PEG10, PIK3R3, PKDREJ, PLEKHG5, PLOD1, PNMA2, PPP2R1A, PPP2R2A, PRKCA, PTCD3, PTPN13, RCN2, RLIM,
RNF138, SCLY, SHISA2, SKP1, SKP2, STK3, STK4, STXBP4, TRAF2, TUBB2A, TUBB6, UBC, UBE2I, UBE2T, UBE2Z, USP2, USP9X, UTRN, VTN, YWHAH

Set: LNX2
ligand of numb-protein X 2.  (NCBI Entrez Gene Database, 222484)
Link: http://www.ncbi.nlm.nih.gov/gene/222484
